Compound: dichlorphenamide
Species: Homo sapiens
Database: DSigDB
Evidence: text mining of abstracts

Genes named with it (1):
- MINDY3 (MINDY lysine 48 deubiquitinase 3): PMID 21620713, 21208801, 24146387, 24316122, 21981003, 22697257
